# Fatigable weakness of respiratory muscles

Organism: Homo sapiens
Source: Human Phenotype Ontology gene annotations

A type of weakness of the muscles involved in breathing (respiration) that occurs after a muscle group is used and lessens if the muscle group has some rest. That is, there is diminution of strength with repetitive muscle actions.

Genes with this phenotype in their diseases (44):
- ACTA1 (actin alpha 1, skeletal muscle): Typical nemaline myopathy (ORPHA:171436, occasional)
- ANG (angiogenin): Amyotrophic lateral sclerosis (ORPHA:803, frequent)
- ANXA11 (annexin A11): Amyotrophic lateral sclerosis (ORPHA:803, frequent)
- ATXN2 (ataxin 2): Amyotrophic lateral sclerosis (ORPHA:803, frequent)
- CACNA1S (calcium voltage-gated channel subunit alpha1 S): Hypokalemic periodic paralysis (ORPHA:681, very rare)
- CCNF (cyclin F): Amyotrophic lateral sclerosis (ORPHA:803, frequent)
- CFAP410 (cilia and flagella associated protein 410): Amyotrophic lateral sclerosis (ORPHA:803, frequent)
- CFL2 (cofilin 2): Typical nemaline myopathy (ORPHA:171436, occasional)
- CHCHD10 (coiled-coil-helix-coiled-coil-helix domain containing 10): Amyotrophic lateral sclerosis (ORPHA:803, frequent)
- CHMP2B (charged multivesicular body protein 2B): Amyotrophic lateral sclerosis (ORPHA:803, frequent)
- DAO (D-amino acid oxidase): Amyotrophic lateral sclerosis (ORPHA:803, frequent)
- DCTN1 (dynactin subunit 1): Amyotrophic lateral sclerosis (ORPHA:803, frequent)
- DES (desmin): Desminopathy (ORPHA:98909, frequent)
- ERBB4 (erb-b2 receptor tyrosine kinase 4): Amyotrophic lateral sclerosis (ORPHA:803, frequent)
- FIG4 (FIG4 phosphoinositide 5-phosphatase): Amyotrophic lateral sclerosis (ORPHA:803, frequent)
- FUS (FUS DNA/RNA binding protein): Amyotrophic lateral sclerosis (ORPHA:803, frequent)
- GLE1 (GLE1 RNA export mediator): Amyotrophic lateral sclerosis (ORPHA:803, frequent)
- GLT8D1 (glycosyltransferase 8 domain containing 1): Amyotrophic lateral sclerosis (ORPHA:803, frequent)
- HNRNPA1 (heterogeneous nuclear ribonucleoprotein A1): Amyotrophic lateral sclerosis (ORPHA:803, frequent)
- KCNE3 (potassium voltage-gated channel subfamily E regulatory subunit 3): Hypokalemic periodic paralysis (ORPHA:681, very rare)
- KLHL41 (kelch like family member 41): Typical nemaline myopathy (ORPHA:171436, occasional)
- LMOD3 (leiomodin 3): Typical nemaline myopathy (ORPHA:171436, occasional)
- LRP12 (LDL receptor related protein 12): Amyotrophic lateral sclerosis (ORPHA:803, frequent)
- MATR3 (matrin 3): Amyotrophic lateral sclerosis (ORPHA:803, frequent)
- NEB (nebulin): Typical nemaline myopathy (ORPHA:171436, occasional)
- NEFH (neurofilament heavy chain): Amyotrophic lateral sclerosis (ORPHA:803, frequent)
- NEK1 (NIMA related kinase 1): Amyotrophic lateral sclerosis (ORPHA:803, frequent)
- OPTN (optineurin): Amyotrophic lateral sclerosis (ORPHA:803, frequent)
- PFN1 (profilin 1): Amyotrophic lateral sclerosis (ORPHA:803, frequent)
- PRPH (peripherin): Amyotrophic lateral sclerosis (ORPHA:803, frequent)
- RNASEH1 (ribonuclease H1): Adult-onset chronic progressive external ophthalmoplegia with mitochondrial myopathy (ORPHA:329336, frequent)
- RRM2B (ribonucleotide reductase regulatory TP53 inducible subunit M2B): Adult-onset chronic progressive external ophthalmoplegia with mitochondrial myopathy (ORPHA:329336, frequent)
- SCN4A (sodium voltage-gated channel alpha subunit 4): Hypokalemic periodic paralysis (ORPHA:681, very rare)
- SOD1 (superoxide dismutase 1): Amyotrophic lateral sclerosis (ORPHA:803, frequent)
- SQSTM1 (sequestosome 1): Amyotrophic lateral sclerosis (ORPHA:803, frequent)
- TAF15 (TATA-box binding protein associated factor 15): Amyotrophic lateral sclerosis (ORPHA:803, frequent)
- TARDBP (TAR DNA binding protein): Amyotrophic lateral sclerosis (ORPHA:803, frequent)
- TBK1 (TANK binding kinase 1): Amyotrophic lateral sclerosis (ORPHA:803, frequent)
- TPM2 (tropomyosin 2): Typical nemaline myopathy (ORPHA:171436, occasional)
- TREM2 (triggering receptor expressed on myeloid cells 2): Amyotrophic lateral sclerosis (ORPHA:803, frequent)
- UBQLN2 (ubiquilin 2): Amyotrophic lateral sclerosis (ORPHA:803, frequent)
- UNC13A (unc-13 homolog A): Amyotrophic lateral sclerosis (ORPHA:803, frequent)
- VAPB (VAMP associated protein B and C): Amyotrophic lateral sclerosis (ORPHA:803, frequent)
- VCP (valosin containing protein): Amyotrophic lateral sclerosis (ORPHA:803, frequent)

Identifier: HP:0030196
Parent terms: is a Fatigable weakness
